Organism: Homo sapiens
Source: Harmonizome dataset COSMIC Cell Line Gene Mutation Profiles
Set type: cell line
Association: gene-cell line associations by mutation of gene in cell line
Measurement: gene mutation by data aggregation

Genes (97):
- ANKRD11 (ankyrin repeat domain 11)
- SERTAD2 (SERTA domain containing 2)
- FLRT2 (fibronectin leucine rich transmembrane protein 2)
- MTF2 (metal response element binding transcription factor 2)
- WSCD1 (WSC domain sialate O sulfotransferase 1)
- NBAS (NBAS subunit of NRZ tethering complex)
- PEX11B (peroxisomal biogenesis factor 11 beta)
- ZNF521 (zinc finger protein 521)
- PLXNB1 (plexin B1)
- SDHAF3 (succinate dehydrogenase complex assembly factor 3)
- SLC37A3 (solute carrier family 37 member 3)
- CUEDC1 (CUE domain containing 1)
- ZNF780A (zinc finger protein 780A)
- CFAP70 (cilia and flagella associated protein 70)
- ABCA8 (ATP binding cassette subfamily A member 8)
- SERPINB8 (serpin family B member 8)
- TOLLIP (toll interacting protein)
- MCF2 (MCF.2 cell line derived transforming sequence)
- CLK3 (CDC like kinase 3)
- CEACAM8 (CEA cell adhesion molecule 8)
- NLRP6 (NLR family pyrin domain containing 6)
- POU2F3 (POU class 2 homeobox 3)
- SLCO1B1 (solute carrier organic anion transporter family member 1B1)
- ANKS1B (ankyrin repeat and sterile alpha motif domain containing 1B)
- SLC45A4 (solute carrier family 45 member 4)
- KCNK13 (potassium two pore domain channel subfamily K member 13)
- TNRC6C (trinucleotide repeat containing adaptor 6C)
- SSC5D (scavenger receptor cysteine rich family member with 5 domains)
- LIMCH1 (LIM and calponin homology domains 1)
- BRD8 (bromodomain containing 8)
- SPAG17 (sperm associated antigen 17)
- PSD3 (pleckstrin and Sec7 domain containing 3)
- CPS1 (carbamoyl-phosphate synthase 1)
- CNTN2 (contactin 2)
- LRRC37A (leucine rich repeat containing 37A)
- PLCL1 (phospholipase C like 1 (inactive))
- ZNF587 (zinc finger protein 587)
- KMT2D (lysine methyltransferase 2D)
- FSCB (fibrous sheath CABYR binding protein)
- LGR4 (leucine rich repeat containing G protein-coupled receptor 4)
- SIGLEC1 (sialic acid binding Ig like lectin 1)
- ABCA10 (ATP binding cassette subfamily A member 10)
- SLC25A53 (solute carrier family 25 member 53)
- ADAMTS20 (ADAM metallopeptidase with thrombospondin type 1 motif 20)
- MARCHF10 (membrane associated ring-CH-type finger 10)
- REL (REL proto-oncogene, NF-kB subunit)
- OR10AG1 (olfactory receptor family 10 subfamily AG member 1)
- FAM135B (family with sequence similarity 135 member B)
- ARHGEF11 (Rho guanine nucleotide exchange factor 11)
- TPR (translocated promoter region, nuclear basket protein)
- NXPH3 (neurexophilin 3)
- WSCD2 (WSC domain sialate O sulfotransferase 2)
- RYR2 (ryanodine receptor 2)
- LARP4 (La ribonucleoprotein 4)
- ULK3 (unc-51 like kinase 3)
- NF2 (NF2, moesin-ezrin-radixin like (MERLIN) tumor suppressor)
- ARID1B (AT-rich interaction domain 1B)
- HTR3D (5-hydroxytryptamine receptor 3D)
- NFX1 (nuclear transcription factor, X-box binding 1)
- SGIP1 (SH3GL interacting endocytic adaptor 1)
- ZHX1 (zinc fingers and homeoboxes 1)
- KDM2B (lysine demethylase 2B)
- LNPEP (leucyl and cystinyl aminopeptidase)
- CABP5 (calcium binding protein 5)
- DTX2 (deltex E3 ubiquitin ligase 2)
- KCNT1 (potassium sodium-activated channel subfamily T member 1)
- RPS9 (ribosomal protein S9)
- KRT5 (keratin 5)
- TTN (titin)
- PDE9A (phosphodiesterase 9A)
- C1QTNF7 (C1q and TNF related 7)
- NRAP (nebulin related anchoring protein)
- SULT1A2 (sulfotransferase family 1A member 2)
- PAMR1 (peptidase domain containing associated with muscle regeneration 1)
- RAD54B (RAD54 homolog B)
- ETS1 (ETS proto-oncogene 1, transcription factor)
- CSMD1 (CUB and Sushi multiple domains 1)
- EIF4E (eukaryotic translation initiation factor 4E)
- SLITRK5 (SLIT and NTRK like family member 5)
- LDB2 (LIM domain binding 2)
- VRTN (vertebrae development associated)
- FAT2 (FAT atypical cadherin 2)
- CLOCK (clock circadian regulator)
- SPTAN1 (spectrin alpha, non-erythrocytic 1)
- NEMF (nuclear export mediator factor)
- DOT1L (DOT1 like histone lysine methyltransferase)
- OR4D6 (olfactory receptor family 4 subfamily D member 6)
- NLRP4 (NLR family pyrin domain containing 4)
- SIGLEC7 (sialic acid binding Ig like lectin 7)
- CHD2 (chromodomain helicase DNA binding protein 2)
- HCAR2 (hydroxycarboxylic acid receptor 2)
- KRR1 (KRR1 small subunit processome component)
- EYA1 (EYA transcriptional coactivator and phosphatase 1)
- HSPA1L (heat shock protein family A (Hsp70) member 1 like)
- STAMBP (STAM binding protein)
- ZNF416 (zinc finger protein 416)
- POTEF (POTE ankyrin domain family member F)

Gene list: NCI-H2052
disease: mesothelioma (pleura primary) (Cell Line Ontology, CLO_0008042)
